MP_IMPAIRED_BASEMENT_MEMBRANE_FORMATION
Mus musculus, MSigDB 2026.2.Mm, Mammalian Phenotype Ontology

defect in the development of the extracellular supportive tissue closely adjacent to the basal surface of the epithelium of muscle cells, fat cells and Schwann cells, which is comprised of type IV collagen, laminin, and sulfated proteoglycans and other components

Exact source: MP:0003044

Members (12):
Adm, Ctnnal1, Fktn, Flrt3, Frem2, Hspg2, Itgb8, Lama4, Lama5, P4ha1, Plod3, Pomgnt1
